Gene set: Skin-epithelial cell
Species: Homo sapiens
Database: Harmonizome dataset Tabula Sapiens Gene-Cell Associations
Description: epithelial cell from skin associated with CL_0000066 (Tabula Sapiens)
Set type: cell type
Association: gene-cell type associations by differential expression of gene across cell types
Measurement: gene expression by RNA-seq

Genes (100):
- LRRC55 (leucine rich repeat containing 55)
- MUCL1 (mucin like 1)
- SCGB2B2 (secretoglobin family 2B member 2)
- SERHL2 (serine hydrolase like 2)
- DCD (dermcidin)
- OBP2B (odorant binding protein 2B)
- SCGB1D2 (secretoglobin family 1D member 2)
- HOXC12 (homeobox C12)
- SCGB2A2 (secretoglobin family 2A member 2)
- OBP2A (odorant binding protein 2A)
- UBD (ubiquitin like modifier D)
- GLYATL2 (glycine-N-acyltransferase like 2)
- HOXC11 (homeobox C11)
- SERPINB7 (serpin family B member 7)
- SLC12A2 (solute carrier family 12 member 2)
- NCEH1 (neutral cholesterol ester hydrolase 1)
- CFB (complement factor B)
- BATF3 (basic leucine zipper ATF-like transcription factor 3)
- SDC4 (syndecan 4)
- ANKRD36C (ankyrin repeat domain 36C)
- NDUFV2 (NADH:ubiquinone oxidoreductase core subunit V2)
- PRPS2 (phosphoribosyl pyrophosphate synthetase 2)
- TPM1 (tropomyosin 1)
- AZGP1 (alpha-2-glycoprotein 1, zinc-binding)
- KRT81 (keratin 81)
- ABCA3 (ATP binding cassette subfamily A member 3)
- BAMBI (BMP and activin membrane bound inhibitor)
- CHI3L2 (chitinase 3 like 2)
- PEBP4 (phosphatidylethanolamine binding protein 4)
- HACD1 (3-hydroxyacyl-CoA dehydratase 1)
- ZG16B (zymogen granule protein 16B)
- SLC34A2 (solute carrier family 34 member 2)
- KHK (ketohexokinase)
- EHHADH (enoyl-CoA hydratase and 3-hydroxyacyl CoA dehydrogenase)
- EEF1A2 (eukaryotic translation elongation factor 1 alpha 2)
- AGMAT (agmatinase (putative))
- CSTB (cystatin B)
- RAB11FIP3 (RAB11 family interacting protein 3)
- TMEM38A (transmembrane protein 38A)
- GATM (glycine amidinotransferase)
- ERP27 (endoplasmic reticulum protein 27)
- POPDC1 (popeye domain cAMP effector 1)
- LAPTM4B (lysosomal protein transmembrane 4 beta)
- TXNDC5 (thioredoxin domain containing 5)
- MMP15 (matrix metallopeptidase 15)
- NEBL (nebulette)
- SLC25A4 (solute carrier family 25 member 4)
- CRYAB (crystallin alpha B)
- SERPINA3 (serpin family A member 3)
- CNFN (cornifelin)
- GSTM3 (glutathione S-transferase mu 3)
- AK4 (adenylate kinase 4)
- PFKP (phosphofructokinase, platelet)
- GNMT (glycine N-methyltransferase)
- CRYZ (crystallin zeta)
- KIF26B (kinesin family member 26B)
- PKIA (cAMP-dependent protein kinase inhibitor alpha)
- ACP5 (acid phosphatase 5, tartrate resistant)
- KRT7 (keratin 7)
- EMC10 (ER membrane protein complex subunit 10)
- AARD (alanine and arginine rich domain containing protein)
- PDZK1IP1 (PDZK1 interacting protein 1)
- AKR1B1 (aldo-keto reductase family 1 member B)
- S100P (S100 calcium binding protein P)
- LPCAT1 (lysophosphatidylcholine acyltransferase 1)
- PKP2 (plakophilin 2)
- RNF152 (ring finger protein 152)
- CMBL (carboxymethylenebutenolidase homolog)
- CRYL1 (crystallin lambda 1)
- NKX3-1 (NK3 homeobox 1)
- GJC3 (gap junction protein gamma 3)
- GCHFR (GTP cyclohydrolase I feedback regulator)
- PPP1R12B (protein phosphatase 1 regulatory subunit 12B)
- ISYNA1 (inositol-3-phosphate synthase 1)
- SERPINE2 (serpin family E member 2)
- FDX1 (ferredoxin 1)
- WNT5B (Wnt family member 5B)
- SERPINE1 (serpin family E member 1)
- SPINK1 (serine peptidase inhibitor Kazal type 1)
- CXCL1 (C-X-C motif chemokine ligand 1)
- TMOD1 (tropomodulin 1)
- CSF3 (colony stimulating factor 3)
- SLC26A4 (solute carrier family 26 member 4)
- MDH1 (malate dehydrogenase 1)
- ITGB6 (integrin subunit beta 6)
- NDUFA7 (NADH:ubiquinone oxidoreductase subunit A7)
- HOPX (HOP homeobox)
- CBR3 (carbonyl reductase 3)
- SOX12 (SRY-box transcription factor 12)
- LYPD3 (LY6/PLAUR domain containing 3)
- S100A1 (S100 calcium binding protein A1)
- GUCA1B (guanylate cyclase activator 1B)
- PDLIM5 (PDZ and LIM domain 5)
- CTSV (cathepsin V)
- TMEM178A (transmembrane protein 178A)
- MMP1 (matrix metallopeptidase 1)
- SCGB2A1 (secretoglobin family 2A member 1)
- PSAT1 (phosphoserine aminotransferase 1)
- PRICKLE1 (prickle planar cell polarity protein 1)
- MB (myoglobin)
